signal recognition particle receptor complex
Xenopus tropicalis, Gene Ontology annotations

A transmembrane heterodimeric protein located in the membrane of the rough endoplasmic reticulum. Both subunits contain GTPase domains with which signal recognition particle interacts. In the presence of GTP and SRP receptor, SRP is released from the ribosome-nascent chain complex.

Identifier: GO:0005785
Synonyms: SR complex
Parent terms: is a membrane protein complex; is a endoplasmic reticulum protein-containing complex; part of rough endoplasmic reticulum membrane
Aspect: cellular component
Evidence codes: IEA electronic annotation

Genes annotated directly (1):
- srpra (SRP receptor subunit alpha): part of, IEA
